Organism: Homo sapiens
Source: DisGeNET, all sources
Class: Disease or Syndrome

Score 0.3 or more (31):
NPHS2, A2M, SERPINC1, GPC5, HLA-DRB1, ALB, NPHS1, TGFB1, APOA1, ARHGDIA, SERPINE1, KANK1, COL1A1, COL4A1, F3, GUCA2B, IL2, LAMA5, TNS2, CD2, COL4A2, ACE, FGF2, HSD11B2, NCK1,
PODXL, SOD2, TF, NCK2, XPO5, NUP37

Score 0.1 to 0.3 (154):
APOB, CTSL, IL1B, MPV17, PTGS2, ALOX5, EDNRA, FAT1, ITSN2, ACAT1, CFL1, DDC, ECE1, IL4, KCNJ1, LIPC, SMAD1, MMP1, NOS1, SCNN1A, SCNN1B, VLDLR, PLA2G7, SOAT2, DGAT1,
PPARGC1A, GPAM, WT1, PLCE1, TRPC6, ITGA3, LAMB2, OSGEP, SGPL1, COQ2, SCARB2, GATA3, MEFV, MYO1E, COQ6, WDR73, ADA, CCND1, C3, COL4A5, EMP2, FGA, GSN, IL7R, MT-CO2,
PAX2, PTPRO, DGKE, MAGI2, WDR4, KANK2, TBC1D8B, NUP133, PDSS2, NUP107, INF2, COQ8B, TP53RK, NLRP3, CRB2, ACTN4, NR0B1, B2M, BBS1, BBS2, BBS4, BTC, C1QA, C1R, CASP10,
COL4A3, COL4A4, FN1, NR5A1, GATA4, GLA, HLA-DQB1, IL2RG, IRAK1, LIG4, LMX1B, LYZ, MARS1, MAP3K1, MT-CO1, MT-CO3, MT-ND1, MT-ND4, MT-ND5, MT-ND6, MT-TF, MT-TH, MT-TL1, MT-TQ, MT-TS1,
MT-TS2, MT-TW, NPHP1, SERPINA1, PMM2, PRKCD, PTPRD, RAG1, RAG2, RMRP, SAA1, SOX9, SPP1, SRY, STAT4, VAMP7, ZAP70, MKKS, LAGE3, TBX18, SNAP29, ZNF592, SDCCAG8, IFT27, TRIM32,
ZFPM2, PARM1, IFT172, SLC17A5, BBS9, SMARCAL1, FOXP3, TPRKB, WDPCP, WWOX, ANLN, LZTFL1, AHI1, MKS1, BBS7, CHD7, DMRT3, DCLRE1C, BBS10, CEP290, ARL6, LMNB2, BBIP1, CHST14, TTC8,
BBS5, CFAP418, BBS12, TSBP1-AS1

Score below 0.1, mostly text-mined (199):
LPA ACTB CD80 APOE NR3C1 ABCB1 PLG CD2AP PCSK9 APOL1 MIF POMC PLA2R1 TBC1D9 ANGPTL4 IGAN1 THSD7A AGT MS4A1 IL18 LEP VEGFA CABIN1 KRT20 AGTR1
ANGPT2 BRAF F9 CXCL8 IL13 INS LPL MTHFR RELA REN TNF SOCS3 HPSE KIRREL1 CMIP MIR192 MIR30A KTWS ADCYAP1 APOA4 AQP1 AQP2 AQP4 STS BCL2
C1S VPS51 CALR CD36 CETP CLU CNP CNTN1 COX8A CLDN7 CRK MAPK14 CST3 CTSB CYP2C19 CYP3A4 CYP3A5 HBEGF EDN1 STOM ESR1 EXT1 F2 F5 FKBP5
FLT1 GCG GLO1 GSTM1 GSTP1 GSTT1 GUCA2A HDAC2 CFH HIF1A HLA-DQA1 HMBS HP HPX HSPA4 HSPB1 IL1A IL1R1 IL4R IL6 IL10 IL12B IL17A KDR KLKB1
LAMP1 LCAT LDLR LEPR LOX LRP2 LTA4H MAF MC1R MGP NR3C2 MPO MUC1 MYH9 MYOC NOS3 NOTCH1 NPPC NT5E POLA1 PIK3CA PIK3CB PIK3CD PIK3CG PKD1
PLA2G1B PLAT PLCL1 MAPK1 PTH RAB5A RAC1 RYR2 SALL1 CCL2 CCL13 SDC1 SNAI1 STAT3 STAT5A TFE3 TFPI TIMP1 TLR4 TP53 TTR YWHAZ MANF AIMP2 FGF23
PDE5A RAB11A IQGAP1 CLDN2 CLDN1 MAPKAPK2 GRAP2 SOCS5 DNM1L PPIF OLFM1 AHSA1 PHB2 SYNPO DDN NFASC MLYCD RNF19A POLDIP2 HAVCR1 LGALSL IL22 FIS1 MZB1 IL23A
NSD3 APOM SQOR IL21 ACE2 CRELD2 TET1 CFHR5 TRIM8 ATAD1 MUC16 GLCCI1 RBM45 HT PLB1 KANK4 NPNT MIR16-1 MIR23B MIR146B MIR586 MIR939 HLP MTCO2P12

Disease: Nephrotic Syndrome
UMLS: C0027726
